Organism: Homo sapiens
Source: Human Protein Atlas

Genes (156):
AARSD1, AC132217.2, AC145212.1, ACAD11, ADAMTS10, AJUBA, ALG9, ALX3, AMT, ANKHD1, AP3S2, ARPC4, ATF7, ATG9A, ATP1A2, BBS1, BIVM, BKGD, BLOC1S5, BLOC1S6, CDRT4, CEMIP, CHD4, CHMP4A, CLN3,
CMTM1, CORO7, CPT1B, CRCP, CSNK1E, CSNK1G1, DCAF11, DCAF8, DDX39B, DDX47, DEPDC5, DNAJC25, EDC4, EFNA4, EIF4A1, ENSG00000285920, ENSG00000285953, ERCC5, EXOSC3, FNIP1, FOXD1, FPGT, GBGT1, GET4, GOSR2,
GPER1, GPR20, HERC3, HTD2, IRF9, ISLR, ISY1, ITIH5, KDM4A, KLC1, LUC7L2, LY6G5B, MED17, MEMO1, MSH5, MUSTN1, NEURL4, NFATC4, NPHP3, NUTM2F, PARL, PCDHGA11, PCDHGA9, PDE4C, PDE8B,
PDLIM2, PHETA2, PIGS, PIK3R2, PLSCR3, PMF1, PRORP, PSMA6, PTCD1, PTEN, PTGDR2, PTGR2, PTPRK, RAB43, RAB4B, RABGEF1, RAD50, RAPGEF6, RBAK, RBM14, RBM34, RBM4, RBMS3, RNF31, RSC1A1,
RTEL1, RWDD3, SARNP, SENP3, SERF1A, SLC12A7, SLC19A1, SLC25A51, SLC2A4, SLC33A1, SLC6A1, SLC6A12, SLX1A, SMAD4, SPECC1L, SRCAP, ST3GAL3, STIMATE, STX16, SULT1A3, SYS1, TAP2, TBCE, TBCEL, TBX18,
TCP10L, TGIF2, TICAM2, TMEM265, TNFSF12, TREX1, TRIM39, TRIM6, TRIM62, TSNAX, TTLL3, TUT1, TVP23C, UBE2F, UBE2W, UNC119, URGCP, VPS33A, ZC3H11A, ZFP41, ZGPAT, ZIC1, ZMYM6, ZNF10, ZNF395,
ZNF410, ZNF559, ZNF625, ZNF713, ZNF8, ZNF816

Gene class: Single cell expression cluster 22: Non-specific - Basic cellular functions
